Organism: Homo sapiens
Source: Harmonizome dataset GO Biological Process Annotations 2023
Set type: biological process
Association: gene-biological process associations from curated gene annotations
Measurement: association by literature curation

Genes (7):
BRCA1, CDK5RAP2, KAT2A, KAT2B, RBM14, SAXO6, TRIM37

Gene set: negative regulation of centriole replication
Any process that stops, prevents, or reduces the frequency, rate or extent of centriole replication. (Gene Ontology, GO_0046600)
Link: http://amigo.geneontology.org/amigo/term/GO_0046600
